Organism: Canis lupus familiaris
Source: Gene Ontology annotations
Aspect: biological process
Evidence codes: IBA biological aspect of ancestor; IEA electronic annotation

Genes annotated directly (3):
- MTR (5-methyltetrahydrofolate-homocysteine methyltransferase): involved in, IBA; IEA
- SHMT1 (serine hydroxymethyltransferase 1): involved in, IBA; IEA
- SHMT2 (serine hydroxymethyltransferase 2): involved in, IBA; IEA

Genes annotated directly: involved in, IEA (5):
- A0A5F4C1E3
- A0A8I3S643
- DHFR (dihydrofolate reductase)
- MTHFD1L (methylenetetrahydrofolate dehydrogenase (NADP+ dependent) 1 like)
- MTHFS (methenyltetrahydrofolate synthetase)

Further genes annotated to more specific terms (13):
- A0A8I3MZN5
- A0A8I3NWY7
- A0A8I3RQM2
- A0A8I3SBH2
- ALDH1L1 (aldehyde dehydrogenase 1 family member L1)
- ALDH1L2 (aldehyde dehydrogenase 1 family member L2)
- GCH1 (GTP cyclohydrolase 1)
- LOC609612 (folate receptor alpha)
- MTHFD1 (methylenetetrahydrofolate dehydrogenase, cyclohydrolase and formyltetrahydrofolate synthetase 1)
- MTHFD2 (methylenetetrahydrofolate dehydrogenase (NADP+ dependent) 2, methenyltetrahydrofolate cyclohydrolase)
- MTHFD2L (methylenetetrahydrofolate dehydrogenase (NADP+ dependent) 2 like)
- MTHFR (methylenetetrahydrofolate reductase)
- SLC46A1 (solute carrier family 46 member 1)

GO term: tetrahydrofolate metabolic process
The chemical reactions and pathways involving tetrahydrofolate, 5,6,7,8-tetrahydrofolic acid, a folate derivative bearing additional hydrogens on the pterin group.
Identifier: GO:0046653
Synonyms: tetrahydrofolate metabolism
Parent terms: is a folic acid-containing compound metabolic process
Child terms with annotated genes: 10-formyltetrahydrofolate metabolic process (4); tetrahydrofolate biosynthetic process (19)
